postsynapse to nucleus signaling pathway
Homo sapiens, Gene Ontology annotations

The series of molecular signals that conveys information from the postsynapse to the nucleus via cytoskeletal transport of a protein from a postsynapse to the component to the nucleus where it affects biochemical processes that occur in the nucleus (e.g DNA transcription, mRNA splicing, or DNA/histone modifications).

Identifier: GO:0099527
Synonyms: postsynaptic signaling to nucleus
Parent terms: is a postsynaptic signal transduction
Aspect: biological process
Evidence codes: IBA biological aspect of ancestor; IDA direct assay; IEA electronic annotation; IMP mutant phenotype

Genes annotated directly (5):
- KPNA1 (karyopherin subunit alpha 1): involved in, IBA; IEA
- PRR7 (proline rich 7, synaptic): involved in, IBA; IEA
- RELA (RELA proto-oncogene, NF-kB subunit): involved in, IDA (occurs in glutamatergic synapse; occurs in hippocampal formation) PMID:12947408; IMP (occurs in glutamatergic synapse; occurs in hippocampal formation) PMID:12947408
- RNF10 (ring finger protein 10): involved in, IEA
- STAT3 (signal transducer and activator of transcription 3): involved in, IEA
